Organism: Homo sapiens
Source: Enrichr library Jensen DISEASES Experimental 2025
Set type: genes associated with a disease
Resource: http://diseases.jensenlab.org/

Genes (145):
AAGAB ABCG1 ACTRT3 ADGRE5 AGRN ANKRD60 ANP32B APOB BACH1 BCAR1 C9 CAPZA1 CDK14 CDX2 CFDP1 CLDN17 CLPTM1L COL17A1 CPLX4 CTRB1 CTRB2 DAB2 DDX39A DDX52 DNAJB1
DOK2 EDDM13 EPB41L4A ETAA1 FLT3 FOXE1 GALC GBGT1 GFRA2 GIPC1 GMFG GPR65 GRIK1 GRP HEMGN HES4 HLA-A HLA-B HLA-DQA1 HLA-DQA2 HLA-DQB2 HLA-DRB1 HNF1B HNF4G IFNL1
IFNL2 IFNL3 IL17A IL17F IQCH ISG15 KIF1B KLHL17 LRFN1 LRRC31 LRRC34 LRRIQ4 MAP3K21 MBIP MCM3 MED22 MICB MSRB3 MYC MYNN NCBP1 NCCRP1 NOC2L NR5A2 NRG1
NTPCR OBP2B PAK4 PARVB PCNX2 PDX1 PERM1 PGD PKN1 PLEKHN1 PNPLA3 PNPLA5 PPP1R11 PRLHR PTGER1 RAX RNF39 RPL7A SAMD11 SAMD4B SAMM50 SEC11C SH3PXD2A SLC6A18 SLC6A19
SLC6A3 SLK SMAD3 ST7L STAT1 STAT4 STN1 SUGCT SULT4A1 SURF1 SURF2 SURF4 SURF6 SYCN TAFA5 TDRD15 TECR TERT TFF1 TFF2 TFF3 TLL1 TMPRSS3 TP63 TPRG1
TRIM10 TRIM15 TRIM26 TRIM31 TRIM40 TRMO UBASH3A URAD WNT2B XBP1 XPA XPO7 ZFP1 ZNF100 ZNF429 ZNF582 ZNF583 ZNRF3 ZSCAN5A ZSCAN5C

Set: ENDOCRINE GLAND CANCER
